Myc (part 3 of 3)
Drosophila melanogaster, GTRD 18.06

Method: at least one ChIP-seq meta-cluster of the factor in the promoter, -1000 to +100 bp from the transcription start site

Bound genes, continued:
CG13551, asRNA:CR44429, apt, CG2003, Pak, loco, park, Mgat4a, Ugt301D1, CycB3, eIF4E1, CG18547, lncRNA:CR45668, Pep, Tsc1, CG11986, mRpS18B, TbCMF46, SerRS, Aptx, mRpS16, Taf8, CG30187, CG8281, Hsp60A,
Cdk2, Diedel, ATPsynE, Drp1, snRNA:U4:39B, Not1, lncRNA:CR44943, lncRNA:CR44844, lncRNA:Hsromega, pre-mod(mdg4)-L, CG44838, Gp210, fry, Dip-C, simj, Plod, asrij, RpS26, Ref1, BORCS7, CCDC53, CG11414, snoRNA:Psi18S-525a, Zfrp8, CG13137,
sev, BG642312, tRNA:Ala-AGC-2-8, asRNA:CR45134, TTLL4B, asRNA:CR44962, CG3081, CG6951, FBgn0051713, obst-H, lncRNA:CR44353, CG42813, CG43058, Smu1, CG14762, NaPi-T, CG7611, CG10510, JMJD4, sktl, dpr18, CG13170, CG12170, ATPsynF, srp,
IntS2, cib, CG13002, mrva, CG11360, CG11983, Targ1, CG5068, Rtca, tRNA:Val-CAC-2-6, CG13712, Sur-8, nudE, lncRNA:CR45393, CG5664, FBgn0086082, CG42238, adp, CG31659, Enoph, CG6769, Bruce, CG12341, dy, GILT1,
asRNA:CR43964, CG8249, numb, MFS15, Npl4, CG14480, FBgn0263755, AnxB11, Ctr1A, CG14971, eIF1A, CG14285, asRNA:CR44704, APC4, CG5112, mir-11, l(2)dtl, CG6785, fwd, stck, lncRNA:CR44620, dhd, CG31099, Hr4, Cyp9f3,
Hen1, orion, lncRNA:CR46221, TotX, CG17266, asRNA:ASTR, CG34447, lncRNA:CR45339, asRNA:CR46005, CG18549, lncRNA:CR44415, jet, dgt4, amrt, unc, Dgkepsilon, lolal, Vsx1, Cdep, Src42A, CG6051, Spn43Ab, CG42832, Tsf2, sn,
Cmtr1, CG14346, sxe2, CG33654, lncRNA:CR40465, asRNA:CR43243, asRNA:CR11538, Neb-cGP, Dyro, Lrp4, lncRNA:CR43912, Hsp83, snoRNA:Me28S-G3255a, CG12054, Rint1, Sply, CG3589, Hip1, prd1, Xpd, Lhr, CG8407, eIF2beta, dmrt99B, CG13531,
CG11882, CG5756, dwg, Cam, CG8046, Hecw, CG11563, lncRNA:CR45962, sncRNA:641, snRNA:7SKa, CG18558, CtBP, CG14609, Zyx, scaf, CG31431, lncRNA:CR45660, Srrm1, Lipt1, Mnr, Pxn, Pp2B-14D, MEP-1, Ucp4A, Pisd,
cort, X11L, msd5, rod, Tep3, bbc, CG11777, CG5989, KLHL18, lncRNA:CR44814, lncRNA:CR43837, sqd, how, Med, su(sable), CG8765, asRNA:CR43948, tin, Tlk, CG31637, tRNA:Arg-TCG-2-4, asRNA:CR45955, RpL4, asRNA:CR45202, Non1,
Rab30, tRNA:His-GTG-1-3, RpL10Aa, rst, lncRNA:TS14, ytr, bond, Nadk2, Rpn13R, Cyp6a18, Hrb27C, fdl, eg, CG10324, Kpc1, tRNA:Ile-AAT-1-1, CG10336, Ets21C, mir-279, lncRNA:CR45517, Nedd4, tRNA:Glu-CTC-3-2, asRNA:CR45929, Pink1, ACC,
Miga, Hers, Ctl1, lncRNA:CR45354, lectin-22C, Osi18, asRNA:CR45895, Ir68a, Pop1, CG45084, CG7101, chm, Xe7, lncRNA:CR45820, CG45428, CG5439, wake, tau, Fdx2, Dlc90F, CG2926, CG42814, lin-28, CG45089, bero,
Ufd1, CG7368, CG14710, snoRNA:Psi28S-3308, asRNA:bsAS, CG32221, Nup160, cv-2, qkr58E-1, jagn, mfr, CG34026, HisRS, spag, CkIIbeta, Dr, nmo, gig, P5CDh1, tRNA:Val-AAC-2-2, AdipoR, CG17806, CG10151, Jarid2, Dus3,
galla-1, CG4554, Tk, roq, mir-9384, CG8010, CG5776, snoRNA:2R:9445410, Hr96, pre-mod(mdg4)-P, NimB5, SLC5A11, fs(2)ltoPP43, CG3860, Tim17b, CG15533, HemK2, Wdr82, Zasp52, lncRNA:CR44966, CG15922, CG12395, CG32795, Arpc4, lmgB,
Aldh-III, ssp2, Cad87A, CG2321, Cdc6, Cralbp, CG4360, Magi, Kat60, lncRNA:CR44991, tRNA:Leu-TAA-3-1, EMC3, Fer2LCH, Sap130, SREBP, CG34396, CG11327, asRNA:CR44382, tinc, mus301, CG13032, tRNA:Asp-GTC-3-1, CheB93a, Pex10, CG33758,
CG11686, Vap33, CG6454, CG17841, CG32599, Megf8, snRNA:U5:35D, Fer3, dpa, esn, mEFTu1, RabGGTb, Vhl, ND-B18, lncRNA:CR32194, CG15365, CG9300, pont, Ir100a, Cyt-c-p, CG31454, Cda5, ste24c, shrb, MFS18,
Bet3, U2A, Prp38, CG6790, Tdg, Cht10, ckn, babo, CG43156, Rab6, Marf, ChLD3, wapl, GramD1B, Cyp6v1, Adh, FBgn0086052, Ip259, sut3, Sec5, Nmt, Arl1, Gmppa, CG10194, pdm3,
MTA1-like, tRNA:His-GTG-1-2, SMC3, CG10365, l(3)07882, snoRNA:Psi28S-2648, D19A, Rca1, lncRNA:CR44339, MagR, EMC6, nuf, janB, Elp2, Prp5, Parp16, sea, Pk34A, AOX1, emp, Orcokinin, Setx, rhea, CG7707, CG33095,
CycK, CG15674, unc-5, Hsepi, drpr, RfC3, comt, CG7896, MAGE, mir-4974, tRNA:Asp-GTC-1-8, CG10516, CG11095, CG3408, udd, Fuca, Rpn3, Manf, IPIP, Sf3a2, CG18661, CG10750, Dyrk2, Tcs4, Cyp18a1,
side-II, Usp5, Nadk1b, Lectin-galC1, scaRNA:PsiU6-40, CG10949, RpS9, CG10512, GlcAT-I, Galk, CG34126, GILT3, asRNA:CR45620, Ptp10D, SelR, Vps28, CG14860, lncRNA:CR44453, path, pre-mod(mdg4)-AB, Dronc, chb, CG12084, ABCB7, Blos3,
CG42305, cup, dpr11, CG11362, Tsp96F, CG6324, Taz, CG3829, lncRNA:CR44209, ihog, CG33648, FBgn0031821, rb, CG9147, Psf2, CG7974, Hsc70-5, sowah, CG4679, CG6465, Rph, RhoL, eIF2Balpha, RpLP2, lncRNA:CR45650,
CG3598, MYPT-75D, asRNA:CR44653, Sema1b, l(2)k09913, lncRNA:CR45593, robo2, Synd, Tsp26A, Taldo, janA, CG32483, CG44040, lncRNA:CR45252, rols, sncRNA:CR43603, cta, CG15673, CG8520, MnM, xit, VGAT, Gnmt, Sras, CG43273,
Nup154, Tcs5, Snr1, psq, CG2129, Shc, Nmd3, CG12986, Dlish, CG3568, galene, Tbca, Uxs, CG2747, CG13148, Cpr73D, snoRNA:U14:30Eb, bic, Lrpprc2, snoRNA:Me28S-A2589a, CG3368, CG4887, superdeath, CG17778, CG14752,
Ing5, clu, Kap3, CG7246, PCNA, usp, vri, CG3032, lncRNA:CR43802, CG7728, CG15456, CG3803, Mec2, Ndc80, Prestin, tRNA:Arg-ACG-1-1, Srp54k, Sld5, Cul1, lncRNA:CR45240, CG14137, tRNA:Gly-GCC-1-2, Ids, siz, CG4452,
Obp56i, CG13223, CG31677, Fancd2, pAbp, exu, asRNA:CR43614, CG42637, lncRNA:CR32218, mfas, Lrrk, CG1628, Cadps, CG42553, PIG-M, GILT2, FBgn0035987, KCNQ, CG12107, snoRNA:Psi28S-2949, l(2)34Fd, CG18094, dl, svr, Ire1,
HisT, CG44303, Etl1, Elp5, Nab2, Tret1-1, Sec24CD, AhcyL1, hfp, asp, CG1789, Naus, chif, CG14395, SrpRbeta, Rlip, Tip60, CG3603, morgue, elav, Cyp6a20, asRNA:CR44046, Hr3, Nep1, CG1371,
128up, CG4022, snoRNA:Me28S-A3407a, zld, lncRNA:CR46322, Rabex-5, CG13326, UQCR-C2, COX5A, Letm1, Ibf1, CG10864, Sec61beta, CG6508, CG4884, Mer, dnt, FBgn0263039, CG13893, Rrp46, CG17186, CG32305, lncRNA:CR45564, Snx27, Gart,
Task7, CG31262, Rpt1, His4r, CG11109, CG1440, nej, CG10418, Sk2, Cpr49Ad, CG46319, MTF-1, brk, CG42857, Kul, Vps39, CG32409, CG10344, CG9215, klg, Glys, CG8401, VhaSFD, Vha26, bam,
lncRNA:CR44985, Ubr1, kay, l(1)G0469, Or1a, Vsx2, CG33169, FBgn0265180, lncRNA:CR30055, Dcp-1, lncRNA:CR44917, CG34308, shi, CG42554, CG3358, asRNA:CR44998, CIAPIN1, CG14406, Snx16, CG11369, Chmp1, CG3634, SCCRO4, tRNA:Leu-AAG-1-2, CG7458,
tRNA:Asn-GTT-1-6, asRNA:CR44030, CG5098, Mad, TrpA1, CG7745, CG2519, SWIP, lncRNA:CR43174, Clamp, CG2116, qin, Dtwd2, CG45073, CG4627, CG2962, lin, CG31301, CG3386, pst, CG46311, CG9896, Dbct, CG7120, Fpps,
CG33144, PIG-A, FBgn0264740, CG43783, fy, Uhg1, snoRNA:Or-aca3, Pdk, dlp, fog, CG2811, Mtp, rho-7, CG3630, CG11178, zfh2, CG4714, chas, asRNA:CR45275, Cht2, CG6761, CG8785, CG3939, CG14810, CG45207,
CG44090, CG8673, CG9752, ksr, CG5958, CG30059, lncRNA:CR45357, sgl, Nipped-B, asRNA:CR45281, tRNA:Leu-CAA-2-1, CG42260, lncRNA:CR44068, Cp190, CG4338, Rap1, Atg14, Pmvk, CG3638, CG30095, Pus10, FBgn0001981, Hacl, WDR79, ppk21,
Poc1, CG6583, CG8142, CG42445, CG12290, kcc, CG13227, alphaTub85E, CG43070, Fancm, Prosalpha2, ida, sturkopf, HmgD, Obp19b, CG13248, GNBP3, lncRNA:CR44720, veil, mir-303, GXIVsPLA2, lncRNA:CR45430, Btk, CG15027, CG2608,
Aladin, MtnA, CG14817, snoRNA:Psi18S-1854a, l(2)37Cd, sax, CG11436, l(1)G0004, Pxd, NLaz, slmo, mino, CG31446, CG4278, Hat1, Osi9, SPH93, CG7943, mtsh, lncRNA:CR45381, HP1b, Pask, ttk, CG30289, FBgn0267912,
CG10859, asRNA:CR46067, Nt5a, PhKgamma, Phm, Mybbp1A, asRNA:CR44340, fz, rush, hng2, CR44003, CG13810, zetaCOP, CG8908, MFS10, RNaseMRP:RNA, mle, dnk, Pkd2, luna, CG34312, RpL3, CG45087, lncRNA:CR44545, CoRest,
obe, CG13561, ninaG, I-2, CaBP1, Npc2a, lectin-28C, CG31068, GPHR, CG1888, CG5758, CCT6, Rrp6, CG44532, Sirup, CG17977, lilli, Jupiter, CG43386, Noc2, lncRNA:CR45444, Fur2, CG4496, CG42635, CG2790,
CG6481, Acsl, Vha55, eIF4A, l(3)05822, CG5902, CG8087, CG3618, CG11444, Nup58, CSN8, CG42495, RNF220, asRNA:CR45525, dpr1, salto, grnd, Dus4, san, wdn, CG3402, mtgo, Idh3b, CG10019, Sol1,
CG2218, lncRNA:CR44868, CstF64, EbpII, Csk, CG6230, Kah, wal, spt4, CG6462, Acyp2, Oat, U2af38, dup, CG30461, CG30058, lqfR, CG14818, CG15083, Gpo1, asRNA:CR43730, Secp43, CG12376, otk, CG11076,
CG15414, Mgat2, mtd, FBgn0028336, pcm, CG32267, asRNA:CR45806, spir, Prp3, GstE7, FBgn0086031, GAPcenA, CG13616, lncRNA:CR43611, Hk, Acyp, Pi3K21B, RpS5b, CG1316, ArfGAP3, eEF1beta, Mpp6, Obp84a, CG42561, NT1,
CG43291, SoxN, Upf1, CG31729, lute, Nup133, Spn28Db, CG11714, CAH4, CG15717, Glut4EF, CG8501, Pka-R2, fs(1)N, CR44028, SmydA-3, CG15356, AP-1sigma, Tbc1d8-9, CG14292, CG8745, CG4318, CG7556, sif, CG33493,
pen-2, CG13931, FBgn0028974, Sgt1, Gnf1, FMRFa, Acsx2, CG1092, sphe, ball, Mrm2, tRNA:Gly-GCC-1-12, mRpL50, CG4702, snoRNA:Me18S-A1576, CG9853, HIPP1, CG1105, GatA, ash1, Cdc27, CG43102, asRNA:CR45479, m-cup, lbm,
CG43171, zpg, Past1, lncRNA:CR46040, CG5937, CG4004, CG3581, vito, CG10375, Pdcd4, RpS10a, Lnpk, CG33111, CG12934, Pka-C3, CG11858, Or88a, Spn77Bb, Snoo, Ote, spg, CG10137, snoRNA:Me28S-C3227b, CG11694, fest,
CG17593, Try29F, Axn, lncRNA:CR43830, exex, ZAP3, CG11836, Tctp, asRNA:CR45832, CG8187, M7BP, CG14613, CG1544, rib, CG14645, tRNA:Ile-AAT-1-3, asRNA:CR44866, CG18336, Gbs-76A, Taf9, PIG-T, Rad9, CG5281, Abd-B, ca,
lov, Tbc1d22, COX4L, sff, Aprt, snoRNA:Me28S-C2645b, Acat1, FBgn0265191, PRAS40, lncRNA:CR44904, CG9922, Spt5, CG2767, Eglp4, CG16868, lncRNA:CR45475, Sfxn1-3, ab, CNMa, Rpt5, Adf1, dpp, Nrt, CG1468, CG12849,
tyf, Fgop2, CG17776, Rrp45, GIIIspla2, Mal-A1, CG1662, Serinc, CG43167, Nmdar1, capt, pre-mod(mdg4)-N, lncRNA:CR45461, heix, Axs, CG34140, CG9663, Psf1, CG43346, lncRNA:CR45606, FBgn0037645, CG44002, CG9205, CG8149, Drep1,
Nop56, CG11279, Spc25, CG43078, tRNA:Met-CAT-1-2, smp-30, cyp33, Atg8a, CG3527, CG30280, CG1309, tRNA:Pro-CGG-2-2, Ncc69, lncRNA:CR44888, GCS1, snoRNA:Psi28S-1135b, CG13912, CG16888, Cfp1, Arglu1, CG3793, snoRNA:Psi18S-1295, CG18418, CG6885, CG8089,
DEF8, snoRNA:Me18S-A425, CG4984, lncRNA:CR45284, CG31643, CG7231, lncRNA:CR46336, CG31342, slo, lncRNA:CR45036, Taf11, Wee1, CG4896, HP5, mtSSB, CG3769, eIF4EHP, Spp, crim, CG13901, FBgn0260441, Mhcl, VhaPPA1-1, Ddrgk1, Aatf,
Corin, CG1640, CG11449, Polr1A, snoRNA:Psi28S-2562, SecS, Abl, CG15880, CG7744, inaE, foi, lmgA, lncRNA:CR45166, CG34459, snoRNA:Psi28S-1232, Sgf11, CG4972, CG14073, His2Av, CG17807, CG33995, eIF6, drm, her, Uhg2,
CG44437, CG2201, Su(fu), CG17167, osp, zormin, CG9338, Trxr1, Ankle2, mRpL42, Mkp, CG45263, CG16756, eIF2A, FBXO11, Rsph1, Klp3A, CG11089, Edem1, CG5539, trh, CG31064, CG31142, sens-2, lncRNA:CR43654,
mei-217, Sfp65A, AlaRS, anchor, CG9265, CG5388, cic, Ltn1, SppL, atos, mRpL3, CG11583, lncRNA:CR44766, CG18135, unc-119, mRpL36, Him, Cdc45, emc, asRNA:CR46070, Nup50, lncRNA:CR44808, RpS16, eIF3j, Calr,
ItgaPS5, Mrp4, stumps, mamo, eIF3l, Fkbp12, Ndf, trr, miple2, CG17816, Rad17, mir-4985, Chchd2, CG6565, smid, asRNA:CR45969, CG12288, asRNA:CR44431, stas, msl-3, ND-MWFE, fs(1)h, CG31798, Drep4, GM130,
CG10175, Polr2M, Irk3, CCT5, NSD, RpS30, mol, CG7430, CG10214, NaPi-III, hppy, lncRNA:CR45181, mRpL43, Tsp42Eo, glu, RagA-B, CG1578, Alr, CG14834, tRNA:Ala-TGC-2-1, Slmap, snoRNA:lola-a, Rho1, Nt5b, SPARC,
CG34164, CG10286, Root, CG10343, lncRNA:CR43685, Eglp1, CG14968, mRpL18, CG9643, Sc2, Vinc, RpL13, Dh31-R, CG13654, strat, lncRNA:CR44472, Liprin-alpha, Alp7, CG10747, lost, GAPsec, Ciz1, TwdlC, Jhbp4, Rpe,
pelo, CG31998, CG4502, asRNA:CR44843, CG10657, CG32452, CG5721, CG11044, Gr66a, dpr14, shtd, AMPKalpha, CG33332, tRNA:Trp-CCA-2-4, Cox11, snoRNA:Psi28S-1192d, lncRNA:CR45638, Rab18, TM9SF3, Cks30A, FBgn0031842, Men-b, OXA1L, jar, Chi,
kek4, Tango11, Drep2, stwl, CG42379, solo, Pld3, EndoA, Hipk, ScsbetaG, CG33116, CG6693, Dpy-30L2, CG2906, Psf3, Ir76a, Alg-2, mEFG1, Bug22, CG34347, kel, nclb, Pde11, lncRNA:CR44687, CG8026,
cana, Osi2, CG9107, asRNA:CR45214, Phb1, asRNA:CR43957, Vps45, CG31365, ana2, CG14568, CG1951, CG32022, Sur, gpp, CG18428, CG1910, ND-B14.5B, Grip, CG42340, CG4928, Dap160, raptor, mld, dsx, Npc2e,
asRNA:CR46262, asRNA:CR45198, CG31800, l(3)mbn, Dpm2, bru2, Mtch, mthl5, Sec16, Plc21C, Ugt37B1, eIF2Bdelta, mRpL53, nst, CG2736, ERp44, cav, CCT8, Hyls1, ema, CG6592, CG7386, tRNA:Tyr-GTA-1-6, Ndfip, CG16986,
snoRNA:U49:66Db, Agpat4, Srp14, CG34334, CG5823, Rtnl2, Uba3, U2af50, CG6495, Cdc7, CG3817, Atu, tRNA:Ala-CGC-1-3, Tbce, wuho, CG16894, CG10914, CG7968, B4, vers, CG17834, Pzl, Mcm2, imd, Syx13,
Spt6, CG10947, TFAM, alrm, ebo, snoRNA:Me28S-C3227a, CG13071, olf413, CG8192, CG43920, Prp19, hpRNA:CR18854, RhoBTB, Eb1, FBgn0265193, CG12231, tRNA:Gly-TCC-2-2, CG5376, Ulp1, Phae1, CG34248, lncRNA:CR44034, mab-21, CG17721, amd,
Atg18a, RpL13A, nonA-l, ctrip, CG3808, CG3655, CG11723, CG42680, TM9SF4, MP1, kuz, CG34348, Pgant4, CG13085, Ip6k, Sfxn2, kibra, tyn, lncRNA:CR43650, CG13690, Bap55, Polr2A, mir-2496, Sqor, CG17328,
ppk12, pira, mthl2, FBgn0284250, CG8314, alpha-PheRS, PEK, Mys45A, pre-mod(mdg4)-I, ClpX, asRNA:CR44169, swa, Alp8, CG31675, Det, FBgn0036999, l(1)10Bb, Taf2, Socs16D, lncRNA:CR45717, Dhx15, Lrr47, lush, Syp, Jon74E,
CG15097, HPS1, ItgaPS4, Mst36Fa, CG44774, Vps52, gfzf, CG42663, CG18420, CG11597, scaRNA:MeU5-U42, TH1, CG9399, CG11275, asRNA:CR43833, His3:CG31613, Tollo, lncRNA:CR43287, snoRNA:Me18S-C1366, CG10209, SpdS, tRNA:Arg-CCT-1-3, Ntf-2, Rsph3, lncRNA:CR44133,
Rcd-1, Spred, Polr2G, Pbp45, CG9588, mir-11182, Spn27A, Pat1, ph-p, Rrp40, CG6766, SmD1, CG31174, Ir51b, mask, M6, CG31710, Mcad, RpL7, bug, nub, CSN3, tRNA:Tyr-GTA-1-5, CG6429, Dref,
Pop2, Prim1, CG33080, Ino80, mir-282, gro, moi, Kif3C, caps, ana, CG10576, CG15386, CG9705, CG42673, dmGlut, lncRNA:CR44256, Upf2, Prp31, Tmc, mura, CG34315, CG42674, Tbc1d15-17, CG33939, Mettl14,
Jon44E, CG5446, U3-55K, c(3)G, asRNA:CR44724, Gem2, CycE, ppk5, CG2685, Gdh, FBgn0265434, CG3625, Rga, Nmdmc, dbe, srw, CG14893, tRNA:Val-CAC-1-1, Cpr, peg, ACXD, fbp, asRNA:CR43425, lncRNA:CR43907, RpS21,
ebd1, Zwilch, aus, Mcm10, Roe1, CR16735, mei-218, CG2187, CG30015, CG10338, lncRNA:CR44080, Sbp2, CG13766, mRpL51, E(spl)m2-BFM, Mvb12, PIG-O, ENGase, Clic, frm, Ccm3, lncRNA:CR44895, CG31678, CG13771, U4-U6-60K,
RpS19a, CG43341, HP4, CG6153, CG34437, RhoGEF3, Krn, snoRNA:Or-CD11a, Droj2, CG1958, CG3704, bw, aux, asRNA:CR45131, CG2247, CG5447, CG3294, snoRNA:Psi28S-2876, HDAC1, CG11454, CG10257, CG6602, NANS, CR40450, asRNA:CR43916,
CG9626, Vps35, prod, CDK2AP1, tefu, Grip71, ct, Sfp26Ad, par-6, CG6282, Arts, CG16789, hzg, spen, sbm, alpha-Est2, CG42518, CG11811, tRNA:Lys-CTT-1-12, Lamtor4, Nse1, CG34117, CG4281, asRNA:CR45926, mAcon1,
del, CG32280, atlas, CG12605, Moe, Cp16, Bap60, CG4332, CG13197, CG15073, CG15449, Ac13E, CG9135, CG3376, VhaAC39-2, CG1116, Atac1, asRNA:CR44599, CG5346, mRpS6, CG34132, CG6770, da, Vav, CG5021,
CG7168, CG8661, bur, Nph, Mtpalpha, dve, CG33203, Uhg5, Trm7-32, lncRNA:CR45641, Slob, CG3437, snoRNA:Psi28S-1192c, CG34015, mir-14, eIF2Bbeta, CG7320, Sec63, lncRNA:CR45229, snoRNA:Me28S-U2134a, CG8675, CG7806, hkb, RpL7-like, LeuRS,
lncRNA:CR45187, disco-r, Su(Tpl), lmd, CG16825, Men, CG11655, Alp12, CG10646, qkr58E-2, lncRNA:CR44392, CG15653, CG6424, Mad1, CG6484, CG33679, CG14174, P5cr-2, ATP8A, stx, lncRNA:CR44499, wbl, Gem3, FBgn0259704, CG15071,
SkpC, Rpn6, CG7694, asRNA:CR44019, Vps33B, snoRNA:U3:54Aa, CG32486, snoRNA:Or-aca2, Atxn7, CG8389, CG33272, pyr, Pex16, SP1173, CG12236, asRNA:CR46194, rho-4, rdgC, 4E-T, mRpS18A, lncRNA:CR45032, fu, CG30414, CG2082, CG7966,
Adgf-A2, CG31697, CG17528, CG30334, mia, Polr1E, snoRNA:Me18S-C1968, CG42542, lncRNA:CR44149, repo, if, Pxt, Dmtn, asRNA:CR45804, RhoGAP15B, Glo1, CG1620, CG8728, faf, CG14130, CG7099, Ncoa6, asRNA:CR45268, CG9630, FBgn0034496,
mei-S332, Lk6, mthl1, Orc6, Nnk, fend, TfIIA-S, CG12728, asRNA:CR45800, Madm, thoc7, lncRNA:CR45939, asRNA:CR45008, erm, CG33269, TfIIEalpha, CG5276, CG17681, CG3337, FBgn0037010, mRpL14, p23, PPP4R2r, CG10803, dnr1,
dos, CG42650, CG14966, CG11333, Nup75, Rap2l, HBS1, Ir11a, Nipsnap, GC1, asRNA:CR44512, CG4239, CG1360, tRNA:Thr-CGT-1-1, Rpp30, asRNA:CR45175, InR, snoRNA:CG31191-a, Cdc5, Map60, pall, Irp-1B, Jheh1, hrg, MME1,
RabGGTa, CG13603, CR41440, CG13926, bip1, Atg13, Mgat1, Rab21, rdgB, Ptp99A, mir-995, CG13575, GstO1, CG13380, CG14441, tRNA:Ser-AGA-2-4, mRpL10, CG15429, CG32276, Rbf2, eIF5B, edin, lncRNA:CR45363, bumpel, Rab39,
Shark, gish, P32, bdg, Ir60e, CG3698, snoRNA:U3:9B, Ldh, Cdk5, KP78b, lncRNA:CR44933, muc, Clc, Atg6, CG2269, Cep97, Rab9E, CG30369, Zip99C, RhoGAP68F, VhaAC39-1, Baldspot, CG8915, PolA2, lncRNA:CR43358,
Blos4, chrb, snoRNA:Psi28S-1192a, Bsg, Cp7Fc, CG11122, CG12935, icln, cact, lncRNA:CR44273, mir-9380, Coprox, baf, CG1532, CG10973, MESK2, CG33722, lncRNA:CR44740, CG9062, CG6023, CNT1, Irk1, Art4, Xbp1, Nup358,
Galphao, CG13907, Tim23, tRNA:Arg-ACG-1-4, amn, awd, FBgn0010812, pix, GlyT, CG7024, p115, Ccdc85, Aplip1, asRNA:CR43889, CG31437, wts, CG7668, CG8569, MFS14, CG14210, tRNA:Lys-TTT-1-1, thoc5, l(3)mbt, rtet, CG14961,
COX6B, atms, mir-9375, Prosalpha4, CG7646, CG42524, Daxx, Tep4, hth, CG46315, Gug, CG5003, csul, Prosalpha5, tRNA:Ile-AAT-1-6, Adss, CG2006, beta-Spec, snoRNA:Psi28S-1135d, nur, Khc, CG34431, mir-4962, CG10222, CG1317,
asRNA:CR43469, CG42788, CG14635, CG17219, temp, RhoGAP16F, tRNA:Leu-AAG-1-3, Pms2, CG30259, CG31933, lncRNA:CR43651, CG4456, CG10465, CG42709, CG32196, l(2)37Cb, AdamTS-B, wds, asRNA:CR46256, Lint-1, CG1344, Vamp7, Ars2, CycT, CG42353,
CG8001, Cap-G, RpL23, syd, rost, CG14502, Pdp, twz, CG6607, c12.2, hebe, CG12730, CG46339, CAP, lncRNA:CR45642, ergic53, mRpL21, CG6726, wgn, CG3726, lncRNA:CR43411, Aps, Samuel, CG9921, CG4497,
GstD3, alc, Haspin, CG7049, lncRNA:CR43883, ERR, CG9471, CG1307, CG45218, fzr2, Cpr72Eb, CkIIalpha-i1, CG14795, LPCAT, lncRNA:CR46206, CG6791, CG5382, Klp67A, lncRNA:CR44557, Ugt35C1, lncRNA:CR45793, CG43755, CG31140, Eip78C, Mos,
CG5043, E(bx), Appl, CG17292, Septin4, Incenp, PIG-L, CG42455, daw, Spt-I, unpg, disco, dpr19, CG15545, CG1142, CG3008, Rgl, frc, SIDL, mud, CG33268, Ccp84Ac, Sbds, CG7785, Liprin-beta,
Mccc2, Ada2a, deltaCOP, CG6126, gas, lncRNA:CR45985, asRNA:CR44793, CG33969, CG34203, Mvk, CG12783, GstE10, CG8067, Esyt2, ATP6AP2, Np, Dhpr, caz, CG44249, DnaJ-H, bmm, CG5126, Dhod, CR45033, tank,
Coq4, CG5793, Act42A, CG46312, Grip91, lds, CG43229, mir-2489, CG12862, Cyp1, Bicra, TppII, Eip75B, dap, CG32428, lncRNA:CR44938, CG13775, CG14253, Elys, mRpL40, bc10, Chsy, Pi3K92E, HP1c, Dcr-2,
CG1113, FBgn0025687, CG14408, pre-mod(mdg4)-K, Fmo-2, cpo, CG6933, CG3961, dpr2, Pih1D1, Naxd, RpS6, per, modSP, CG13667, Hpf1, tws, ph-d, Atg4b, l(2)k05819, CG6040, Exn, cert, tef, lncRNA:CR46006,
RhoGAP100F, CG32681, CG7737, dmrt93B, Mbs, BtbVII, ttv, sdk, CG16985, tRNA:Leu-TAG-1-2, CG33985, Rfx, alpha4GT1, Fas1, Hmg-2, CG12974, tra2, asRNA:CR45468, CG5742, CG3556, asRNA:CR43468, Jasper, Trap1, Rab4, GatC,
mRpS26, Fkbp14, vih, Hmu, Ube4B, CG4577, CngA, CG10311, Sfmbt, FBgn0285962, alpha-Est8, CG43074, CG30440, CG30356, CG7747, CR18217, CG12177, RpL18, lncRNA:CR45431, Lst8, endos, CG18081, lncRNA:CR44762, osy, CG44286,
CG13806, CG7945, Pkn, Polr1H, rho-6, Nnf1a, zuc, CG5541, CG14286, wdb, CG12159, CG8321, Prosalpha6, CG11168, htk, Scgdelta, tRNA:Glu-TTC-1-5, snoRNA:Me28S-A982a, CG17047, CG4553, Acox3, Ir20a, zfh1, mu2, CCHa1,
CG13300, Svip, CG6962, lncRNA:CR43817, CG8726, CG8312, CG17127, Bem46, CG8034, DAT, CG18659, alpha-Man-Ib, Usp32, CCHa2-R, lncRNA:CR45625, CG14778, IP3K2, CG17207, NijB, zetaTry, ITP, CG12268, FBgn0030170, CG5050, Dtg,
Snx3, DCX-EMAP, COX7C, CR46027, sgll, lncRNA:CR33987, ems, CG4789, CG33109, CG9386, CG5273, nmd, Tao, Dph2, Scsalpha2, CG15514, FBgn0003888, eIF3d1, lncRNA:CR44616, Tom7, Capa, lncRNA:CR45168, CG10477, Pex1, Pex3,
spoon, CG4313, lncRNA:CR45353, Debcl, Lac, Gs2, Asator, Pde8, CG45100, lncRNA:CR46207, CG31974, sfl, CG14423, Glyp, tRNA:Leu-CAG-1-3, vari, Sms, Polr3C, Hira, Prosbeta2, Cdk4, CG17145, CG6659, CG7518, Mal-A8,
CG10508, Sin3A, mthl3, CG14400, CG12818, lncRNA:CR43840, CG7791, Mal-A7, mRpS31, Gr97a, Mtmr6, PGS1, esc, Cds, CG5961, Atat, ewg, didum, CG7506, asRNA:CR46082, mh, CG12402, Sgs3, CR34254, CG31740,
Ugt302C1, pxb, fln, CG33964, FBgn0033465, CG8500, Ptpmeg, DENR, GstD11, CG7296, cnn, CR44383, CG43107, HSPC300, CG15233, CG15286, mir-1001, CG32814, CG9886, CG10053, tud, pnt, CG12065, tRNA:Gly-GCC-1-3, Gapvd1,
Prx5, CG18004, Ranbp21, Nost, CG12499, CG12096, Traf4, Hph, Zip48C, Spase25, lncRNA:CR45636, ATPCL, CG6254, asRNA:CR42871, Hydr1, CG1671, snoRNA:185, Mi-2, pre-mod(mdg4)-AA, CG1572, CG11474, Vmat, Dpm1, hh, Gcna,
mRpL19, CG8155, spidey, CG12991, CG8939, CG6236, CG1622, lncRNA:CR45320, CSN6, Rpt3, CG11608, Su(dx), lncRNA:CR44070, CanB, cad, Nedd8, PDCD-5, trsn, CG12963, tRNA:iMet-CAT-1-2, galectin, lncRNA:CR32368, CG7856, JMJD7, Sgf29,
tRNA:Asn-GTT-1-10, Sym, CG1648, PIG-U, Cpsf160, Tim17b1, PIG-X, Rcd5, Coa7, RtGEF, CG8993, RIOK1, Meltrin, CG13204, tRNA:Asn-GTT-1-1, RpS14b, Drak, msk, lncRNA:CR45038, CG43207, mth, CG43075, CG15336, CG42536, Kmn1,
Rcd1, Oatp74D, eIF5, Con, Tet, lncRNA:CR44478, jp, PMCA, pre-mod(mdg4)-AE, CG7906, lncRNA:iab8, CG10462, Fur1, CG42613, CG42258, CG14464, CG10561, CG10383, shn, CG33947, pcs, CG32264, Septin1, gem, CG12861,
CG14965, wrm2, Dbp21E2, CG31523, CG11030, CG33172, CG31467, CG4942, CG14417, prg, Drsl6, CG9727, CG7798, bves, CG45544, eEF5, CG34034, CG14671, CG3088, Drgx, pths, CG13506, sncRNA:204, tral, Kdm2,
CG7953, MetRS-m, CG30377, asRNA:CR45518, ix, nAChRalpha7, DNAlig1, Stt3A, REG, GstE8, Pex5, CG8132, Fas2, CG6638, Pi4KIIIalpha, mi, aay, lncRNA:CR45211, CG9426, CG4880, ZnT63C, side, CG10555, tei, wun2,
Rev1, snoRNA:Me28S-G764, CG1965, sdt, stai, boca, Mcm7, CG34330, Mic26-27, CG43954, Tsp42Ed, CG4751, Membrin, CG13384, CG5888, Rab23, Usp15-31, Polr2I, CG15743, Eph, snoRNA:Psi28S-3405a, lncRNA:CR44078, snoRNA:Or-aca4, wde, CG9003,
CG18273, drn, Srpk79D, CG32017, CG31633, Tom20, Kr-h2, CG11170, mRpL30, THADA, Hr39, CG10681, Pde9, yki, CG32547, ATP7, FBgn0029082, tRNA:Cys-GCA-3-1, Sys1, Gp93, CG17625, smg, RpL30, Mnn1, lncRNA:CR44619,
mlt, lncRNA:CR43995, asRNA:CR45612, Mical, bai, Rbcn-3A, Alg9, REPTOR-BP, agt, CG8841, lncRNA:roX1, CG9932, osi, CG7379, CG13559, dgt5, Trmt61, snoRNA:Me18S-C419, snoRNA:Psi28S-3342, Drep3, PH4alphaEFB, Gyc89Da, CycA, CG34216, CG33510,
brwl, CG12134, Ssl2, CG1416, lncRNA:marge, CG8036, Tpc2, Su(z)2, lncRNA:CR43857, CG13609, Nmnat, CG10301, Cul5, crc, Vps2, mir-4980, BubR1, CG17780, asRNA:CR44850, Dad, Or67b, Dhps, CG31636, Cox17, mgl,
CG4598, CG13984, Tango8, tRNA:Lys-CTT-1-4, snoRNA:229, Torsin, e(y)3, CG11456, CG15025, CG8818, CG32270, Gpdh1, Efa6, Ugt49B1, CG14220, CG5953, Ubi-p5E, Rala, CG11034, CG31612, Arl6IP1, Tnks, FBgn0259234, CG10126, lncRNA:CR44444,
ND-B17, Oga, Spn88Eb, CG7220, tun, rept, CG9281, Sox14, CG43062, Gga, Shmt, CG6961, slgA, fra, CG15012, Shawn, asRNA:CR45141, rngo, Fign, RanBPM, ec, CG43163, beta4GalT7, AttD, lncRNA:CR43148,
tup, CG31635, rl, CG40045, slmb, Rgk3, mei-P26, CG17636, tous, CG34287, primo-1, Epg5, kek1, Cyp6t3, RpL27A, CG7381, CG42854
